Organism: Homo sapiens
Source: miEAA, NPInter mature

microRNAs (51):
- hsa-miR-552-3p
- hsa-miR-551a
- hsa-miR-30b-3p
- hsa-miR-135a-5p
- hsa-miR-2355-5p
- hsa-miR-125b-2-3p
- hsa-miR-340-3p
- hsa-miR-338-3p
- hsa-miR-1197
- hsa-miR-377-3p
- hsa-miR-675-3p
- hsa-miR-9-3p
- hsa-miR-130b-3p
- hsa-miR-30e-3p
- hsa-miR-875-3p
- hsa-miR-421
- hsa-miR-154-3p
- hsa-miR-4272
- hsa-miR-296-3p
- hsa-miR-1229-3p
- hsa-miR-3190-5p
- hsa-miR-326
- hsa-miR-493-3p
- hsa-miR-718
- hsa-miR-483-3p
- hsa-miR-3163
- hsa-miR-665
- hsa-miR-431-3p
- hsa-miR-330-3p
- hsa-miR-141-3p
- hsa-miR-1179
- hsa-miR-30d-3p
- hsa-miR-1224-3p
- hsa-miR-3121-3p
- hsa-miR-187-3p
- hsa-miR-1915-3p
- hsa-miR-1267
- hsa-miR-30c-1-3p
- hsa-miR-494-3p
- hsa-miR-30a-3p
- hsa-miR-3197
- hsa-miR-135b-3p
- hsa-miR-513b-5p
- hsa-miR-518c-3p
- hsa-miR-98-5p
- hsa-miR-1236-3p
- hsa-miR-149-3p
- hsa-miR-1299
- hsa-miR-1283
- hsa-miR-548p
- hsa-miR-582-3p

microRNA set: FBXL16
